# Kallmann Syndrome 2 (disorder)

Organism: Homo sapiens
Source: DisGeNET, curated associations
Class: Disease or Syndrome

Associated genes (6):
- FGFR1 (fibroblast growth factor receptor 1): score 0.72; CTD, GENOMICS_ENGLAND, UNIPROT; 18 papers
- ANOS1 (anosmin 1): score 0.40; CTD; 0 papers
- FGF8 (fibroblast growth factor 8): score 0.30; CTD; 0 papers
- CHD7 (chromodomain helicase DNA binding protein 7): score 0.30; CTD; 0 papers
- PROK2 (prokineticin 2): score 0.30; CTD; 0 papers
- PROKR2 (prokineticin receptor 2): score 0.30; CTD; 0 papers

UMLS: C1563720
